Organism: Homo sapiens
Source: Harmonizome dataset DrugBank Drug Targets
Set type: drug
Association: protein-drug associations by manual literature curation
Measurement: association by literature curation

Genes (13):
CYP19A1 TTR ABCB1 CYP2E1 COMT ESRRG CYP2C8 CYP3A4 ESR2 ESR1 CYP2A6 CYP2C9 ABCG2

Set: Diethylstilbestrol
Link: http://www.drugbank.ca/drugs/DB00255
